hsa-miR-1278
Homo sapiens, ENCORI (starBase), predicted sites supported by Argonaute CLIP-seq

Targets (913):
GPATCH8, SOD2, ZNF608, TBC1D9, ZBTB10, GTPBP10, ATM, KHSRP, KRI1, MESD, RC3H2, PTAR1, ZFHX3, MAGT1, MIS12, SMIM14, ZNF385B, RNPS1, E2F3, NCBP1, SLC60A2, KMT2C, UNG, MXRA7, CDON,
NKX3-1, SIN3A, MORC3, APPBP2, YWHAB, PARD6B, RALYL, CELF2, DMXL2, USP53, NBPF10, MBNL2, PAPOLA, POLR1F, WDFY1, CIPC, ZRANB2, MAT2A, AL096711.2, RNF11, KBTBD6, TRIM2, REEP4, MDFIC, RDH11,
FYTTD1, FKBP5, UFM1, STX6, GLCCI1, PIK3C2A, NDUFA5, ZNF710, CCL7, ST13, ELOVL5, STC1, GPM6A, DHX15, FNDC3B, SERBP1, DCP1A, DSTYK, IVNS1ABP, SMIM15, HSPA9, GSE1, COMMD7, FMNL3, NFAT5,
PTPN14, ACLY, TSPAN14, BMI1, ANKRD17, DDX39A, CREBZF, STARD4, ZC3HAV1L, AEBP2, SKIL, ANP32E, ZNF148, DLG1, NAPB, ESR1, AGFG1, EIF5B, SLC25A3, FAM241A, CCNB1, MRS2, CHURC1, ARHGEF12, SLC5A3,
TRIB2, TMEM168, TTC3, ZNF562, RAP2B, IGF1R, TMEM184B, ETNK1, STYX, MAST4, RBPJ, BMAL2, RCAN2, Z83844.2, KIF3A, RAB6B, CCNT2, DHX40, SUPT7L, EPHA7, ZBTB33, KCTD12, FAM168B, IL11, KLHL28,
MIB1, CEBPG, IFNGR1, SMIM13, INTS6, FGFR1OP2, MAP3K1, PLEKHA1, CDC42SE2, DERL2, UACA, CDHR1, MAP3K7, SMAD1, NXF1, YAP1, RPS6KA3, MED28, HSP90AA1, STRN3, SYDE2, MAPK1, ANXA5, CLK1, OAZ2,
AFF4, MMGT1, AP1AR, KIAA0408, SLC33A1, SUMF2, TPP1, TFAM, FBXW11, NGRN, SMG1, NUMB, RAP1B, SEMA6A, MTURN, PLPPR4, GABRB3, ELMOD1, PEA15, POFUT3, SRSF11, SPCS2, AP1S2, BCAP31, MEX3C,
UBE2V2, EMSY, CCDC68, HCN3, WDR33, TMEM35A, PUM2, ELAVL1, DDX3X, RFC1, DLAT, TMED5, GATA2, ZMYM2, SMYD1, DIP2B, HS3ST1, MYCN, SACS, SC5D, SELENOT, ARID5B, PGM3, PRKD3, CANX,
UBXN7, IQGAP1, PRND, AC093884.1, ARRDC4, IRF4, RTF1, ZFX, CADM1, PIP4K2A, WHAMM, PCDH19, SETD7, HP1BP3, FAM120AOS, HS2ST1, CCNG2, CASP3, WWTR1, IST1, OSTM1, TM2D2, ARPP19, TBCA, CCND3,
OTUD3, BCL10, NDC1, DPY19L1, YWHAZ, FBN1, FNBP1L, TRIQK, PALLD, ACBD5, GJA1, TMEM106B, GRSF1, BTG1, YTHDF2, BTBD7, CPEB3, NES, CNOT7, ARFIP1, MAEA, NALCN, NACC2, ZBTB34, HOXA13,
XIAP, BRD1, CHD1, CD59, IMPA2, FMR1, TOP1MT, ABHD2, SNRK, ZDHHC2, LAPTM4A, AC091167.2, GPR27, SLC38A1, CERS6, LITAF, BHLHE40, TM4SF1, SLC16A9, CDC42, TMEM63A, CNN3, ZCCHC14, ERI1, SH3PXD2A,
DNAJC15, SPG21, HEG1, NPNT, TMEM203, POLR2M, KLF5, OXCT1, TSC22D1, RDH10, PWWP3A, CPD, MALT1, DNAJC16, PRRC1, RPIA, HOXC8, BAZ1A, IFI44, HOXA5, CHORDC1, GMPR2, ENC1, ITGB8, TIPARP,
OLA1, PTGS2, NDUFC2, ELK1, IER5, GNL3L, MRGBP, ZNF146, C1GALT1, NUCKS1, TXLNG, FBXO30, CYREN, ABRAXAS1, PSME3, CNOT11, CHP1, PDLIM5, QKI, XRN2, PRELID3B, ATXN1, NUDT21, PKD1, MOSPD2,
SELENOI, ZCCHC8, ZNF367, PIKFYVE, PRRC2C, RPS6KB1, ALG10B, ARHGAP18, HM13, ESRP1, TFRC, RP2, PTPN1, CLNS1A, SMAD2, TNPO1, SGCG, ADNP, ERO1A, ALPK3, PTGER4, ZNF493, ZNF561, AC068831.6, KDR,
NRP1, KITLG, DEGS1, RSBN1, HNRNPA2B1, B3GLCT, MAPK7, TAOK1, ATRX, FMNL2, WDR36, TAF5, SSR1, MTTP, KBTBD8, PNRC2, NEDD4, RMDN3, CASP2, DYNC1LI2, ARHGEF3, GEN1, EPB41L3, TRAPPC14, NEK7,
FAR1, POMP, XRN1, GAPVD1, LIFR, UBE2D2, MRPL9, HACD3, SPTAN1, CBFB, SMAD5, VOPP1, OTUD4, KPNA5, DOCK5, SERPINB5, NMD3, CHD9, SNAPC1, PAQR8, PHF20L1, EIF4G3, ITGA2, ZNF554, ZNF37A,
PUS7, IDH1, RRP1B, SLC12A2, MAGI1, PPM1B, BRMS1L, SCYL2, KLHDC10, RCN2, MGST1, SAMD8, COA4, TPM3, SLC71A1, ACER3, LBR, S1PR3, SNAPC3, TMEM128, EDIL3, MYT1L, LAMP2, ASXL1, B4GALT5,
PEG10, VTI1B, PPP1R15B, CSNK1G3, WEE1, SLC7A2, RAD18, POP7, CLDN12, ACTR1B, TCF12, SSR3, ZNF84, COL6A1, RABEP1, ITGB1, SLC39A10, PVR, RMND5A, ARG2, JUN, ZNF264, ZFYVE16, PSPC1, FOXP1,
MDM2, STXBP5L, TBL1XR1, TIMM23, CMPK1, RAB11FIP1, EMP1, RPL15, USP22, GXYLT1, CLDND1, MGAT4A, SOCS4, TMEM123, NAA25, SEPHS2, AC118553.2, PRKDC, CLDN7, IARS2, DDHD2, KLF3, MYLIP, PANK3, PAG1,
VCPIP1, AGPAT5, AKAP13, IPO5, RAD23B, SCARB2, ACTR2, ATP9A, FN1, HYCC1, ZNF207, STAG2, MTMR7, MED13L, EOLA2, CNN2, UNC13C, TMEM170B, EIF1AX, MAP4, MRTFB, CCDC93, FBXL3, MPEG1, B3GNT5,
STAT1, KIFBP, LDOC1, SLBP, MED6, CCDC71L, DIXDC1, ACBD3, PAPOLG, SLC36A1, PHLDA1, PAN2, MAP3K20, RAB14, DCAF17, SLC25A13, MTMR4, TBX5, TSC1, N4BP1, CALM1, PLXNA1, DDIT4, ZNF230, GNG12,
PRC1, CNOT6L, CCDC6, STK25, BICD2, MCM3, UBXN4, CYB561A3, C4orf46, PRP4K, GOLGB1, KAT6A, SESN1, TARDBP, PLAG1, TPPP, NAP1L1, SERTAD2, ZBTB39, C11orf87, CTSB, PERP, BSDC1, CCDC32, AKAP11,
TTC19, CDH5, GNS, UBN2, CSNK1A1, WNT5A, IL6ST, IL10RB, HHIP, SPTSSA, TRAF7, FCRLA, MAGI3, CACUL1, RAB21, SLU7, BNIP3, BCL11A, ARL5B, EPC1, CDC50A, SLC2A3, SRPK2, WAC, ZNF644,
EPHA4, TCP11L2, SIKE1, GRIA2, SEC23A, C5orf24, SKA3, SNU13, FNIP1, NFKBIB, MKRN2, SPRY2, RAB28, ZNF776, LIN7C, ZC3H4, SYNRG, TNRC6B, RBM8A, GNAS, PHLDB2, MACF1, IFNAR1, BDKRB2, SEPTIN2,
LGALSL, TMEM144, RXRA, RPS10-NUDT3, RICTOR, KPNA1, JDP2, H1-0, DPY19L3, SLC7A11, ASF1A, CDC37L1, LATS2, UCHL1, HLTF, DPY19L4, UHMK1, DKK3, NFIX, WDR26, JAK1, RCHY1, DNAJC19, SENP5, GATD1,
YOD1, TMEM25, MTHFR, NUP42, RAB6A, GMPS, PPP2R5C, SRP54, ZNF451, BICRA, G3BP2, ZNF532, ARHGEF39, ATP13A3, STAU1, PABIR2, PEX13, TRIM24, ZNF462, TM2D3, SREK1, DNAJB4, DOCK10, ZNF711, ZNF106,
ZNF326, VEZF1, LRP12, IGFBP5, SMARCA4, WTAP, NUP50, SYT4, CHN1, CEP57, ZFC3H1, PBX1, UBR3, CCT8, ATP1B1, RTN3, NNT, DUSP1, CHML, MED21, PDE4D, GNAI1, HINT3, PHAF1, EIF4G1,
NCOA6, TMEM64, TMEM39A, FUT1, DMD, KTI12, AP1G1, POLR1B, POGZ, TSPYL1, UBE2D3, KIF5B, PPM1A, TANC1, SEMA4D, TSN, FAM120A, ADGRA3, LMBR1, PLOD2, GOLM2, NRAS, STMN1, ABHD17C, KLF11,
SEPHS1, ATG14, TP53INP1, ERBB2, EZH2, ZNF124, RIT1, ARF3, RAPH1, ACAP2, DPYSL2, KCNJ3, SEL1L, DUT, MYADM, RFX7, TRAPPC6B, FLRT2, PTPN13, M6PR, TUSC2, RELCH, GNPTAB, UQCR11, CSRP2,
DYRK2, EEF1A1, ZNF260, KCTD20, FAR2, ZNF362, BTN2A2, INIP, SLC6A15, CCDC47, NCEH1, DCP2, AASDHPPT, PELI1, HERPUD2, TM9SF3, SNX27, FEM1C, PGM2L1, ROCK2, UBE2Q1, ELOA, EDA, PJA2, CD164,
ATXN7, ADAMTS12, ADGRD1, MOB1A, JARID2, IREB2, ILF2, TMEM192, ANKFY1, YIPF4, APLP2, CAMSAP2, TCF4, USP38, SEC63, SPRTN, MACIR, CRAT, SNTB2, BTN2A1, NUDT3, FRS2, OTUD5, SNRNP27, ACSL1,
PPP1R12B, ERBIN, PDXP, POMT2, RB1, BNIP2, ENAH, PTP4A2, DST, DHDDS, SPTLC1, RBM12, CAPNS1, PHC3, TPD52, KLHL2, MRPL19, FOXO1, ZDHHC21, CNR1, ARMCX3, SEPTIN8, MYH10, ZFAND6, ADIPOR1,
FAM78A, AP1S3, ZFHX4, ASB1, MSN, NR3C2, CYCS, EIF3F, TNFRSF10D, TRAK2, PITPNB, FIGN, ARF6, HMGA2, ZBTB47, MGA, TENT5A, PDP1, MCL1, TRAM1, SS18L1, PTPN21, WSB2, SEMA6D, SLC39A6,
TCIM, GRK3, RFK, UBE2J1, GNA13, MTOR, BPNT2, ENSA, MAT2B, KRAS, MTAP, TRIM44, IGF1, TMEM167A, NR2C2, VWA8, MCFD2, FOXO3, MTX3, PIAS1, GSTA4, HNRNPA3, AP000295.1, ZFP91, SRSF2,
TGOLN2, RANBP9, FHIP2A, RNF125, CDYL, LCOR, TMX3, PI4K2B, MYLK, COL2A1, VPS35, YWHAQ, UBE2I, C11orf58, ARL2BP, PPP3CB, SRPRB, ARID4B, THAP2, SETD5, ALDH1A1, B4GALT6, HIF1AN, SLC39A14, PHF6,
CDC42BPA, UBTD2, NFE2L1, TMEM70, NBR1, ZNF257, ATP6V0E1, TSR1, GLS, TNRC6A, ATP6AP1, DDX6, TRMT11, VCF1, TRIM33, ZNF512B, PSD3, TNFAIP2, INSR, STK38L, CALD1, MBNL1, TNKS2, CRYL1, KLF9,
CDK6, CX3CL1, SRP9, RLIM, CS, CETN3, UBE2G1, RNF213, NCAM1, NKTR, PROK2, SEC14L1, PPP1R12A
